# diacylglycerol cholinephosphotransferase activity

Organism: Drosophila melanogaster
Source: Gene Ontology annotations
Aspect: molecular function
Evidence codes: IBA biological aspect of ancestor; IEA electronic annotation

Catalysis of the reaction: CDP-choline + 1,2-diacylglycerol = CMP + a phosphatidylcholine.

Genes annotated directly (1):
- bbc (bb in a boxcar): enables, IEA; IBA

Identifier: GO:0004142
Parent terms: is a CDP-alcohol phosphatidyltransferase activity
